Organism: Rattus norvegicus
Source: Rat Genome Database disease ontology annotations
Further genes annotated only to more specific terms: 638
Evidence codes: ISO sequence orthology; ISS sequence or structural similarity

Genes annotated directly (6):
- Actn2 (actinin alpha 2): ISO from ClinVar PMID:14567970
- Daam1 (dishevelled associated activator of morphogenesis 1): ISS from MouseDO
- Dsg2 (desmoglein 2): ISS from MouseDO
- Myh7 (myosin heavy chain 7): ISO PMID:27249171
- Nppa (natriuretic peptide A): ISO PMID:27249171
- Traf6 (TNF receptor associated factor 6): ISO PMID:27249171

Disease: intrinsic cardiomyopathy
A cardiomyopathy that is characterized as weakness in the muscle of the heart that is not due to an identifiable external cause.
Identifier: DOID:0060036
Parent terms: is a cardiomyopathy
Child terms with annotated genes: arrhythmogenic right ventricular cardiomyopathy (58); left ventricular noncompaction (46); infantile histiocytoid cardiomyopathy (3); hypertrophic cardiomyopathy (234); dilated cardiomyopathy (356); long QT syndrome (181); restrictive cardiomyopathy (45)
